Distal Arthrogryposis Type 2B4
Homo sapiens, Rat Genome Database disease ontology annotations

Identifier: DOID:9001483
Synonyms: DA2B4
Parent terms: is a distal arthrogryposis type 2B
Evidence codes: IAGP association of genotype and phenotype

Genes annotated directly (1):
- TPM2 (tropomyosin 2): IAGP from ClinVar; IAGP from ClinVar PMID:17339586
